prediabetes
Homo sapiens, Harmonizome dataset GeneRIF Biological Term Annotations

Set type: biological term
Association: gene-biological term associations from literature-supported statements describing functions of genes
Measurement: association by literature curation

Genes (27):
- AKT1 (AKT serine/threonine kinase 1)
- BDNF (brain derived neurotrophic factor)
- C1QTNF3 (C1q and TNF related 3)
- CD40LG (CD40 ligand)
- CHI3L1 (chitinase 3 like 1)
- CRP (C-reactive protein)
- CYP17A1 (cytochrome P450 family 17 subfamily A member 1)
- DACH1 (dachshund family transcription factor 1)
- DPP4 (dipeptidyl peptidase 4)
- ENGASE (endo-beta-N-acetylglucosaminidase)
- FABP4 (fatty acid binding protein 4)
- FGF21 (fibroblast growth factor 21)
- HBA1 (hemoglobin subunit alpha 1)
- HNF4A (hepatocyte nuclear factor 4 alpha)
- IGF1 (insulin like growth factor 1)
- IL15 (interleukin 15)
- IL1RN (interleukin 1 receptor antagonist)
- IL4 (interleukin 4)
- INS (insulin)
- KCNJ11 (potassium inwardly rectifying channel subfamily J member 11)
- LEP (leptin)
- PLA2G7 (phospholipase A2 group VII)
- SELP (selectin P)
- SERPINE1 (serpin family E member 1)
- SERPINF1 (serpin family F member 1)
- TNF (tumor necrosis factor)
- VWF (von Willebrand factor)
